# LOMERIZINE

Organism: Homo sapiens
Source: Probes & Drugs

Targets (29):
- LMNA (lamin A/C): biochemical pActivity 5.0
- CHRM1 (cholinergic receptor muscarinic 1): biochemical pActivity 6.03
- OPRM1 (opioid receptor mu 1): biochemical pActivity 5.24
- ADRA2C (adrenoceptor alpha 2C): biochemical pActivity 5.38
- ADRA1A (adrenoceptor alpha 1A): cellular pActivity 5.09
- CACNA1B (calcium voltage-gated channel subunit alpha1 B): cellular pActivity 7.05
- CACNB1 (calcium voltage-gated channel auxiliary subunit beta 1): cellular pActivity 7.05
- HTR2A (5-hydroxytryptamine receptor 2A): cellular pActivity 4.68
- CHRM2 (cholinergic receptor muscarinic 2): cellular pActivity 4.62
- CACNA2D1 (calcium voltage-gated channel auxiliary subunit alpha2delta 1): cellular pActivity 7.05
- HRH1 (histamine receptor H1): biochemical pActivity 5.35
- HTR2C (5-hydroxytryptamine receptor 2C): biochemical pActivity 4.8
- ADRA2B (adrenoceptor alpha 2B): biochemical pActivity 4.72
- CACNA1C (calcium voltage-gated channel subunit alpha1 C): biochemical pActivity 5.62
- DRD3 (dopamine receptor D3): biochemical pActivity 5.66
- FFP: biochemical pActivity 4.25
- RCE1 (Ras converting CAAX endopeptidase 1): biochemical pActivity 5.33
- KCNH2 (potassium voltage-gated channel subfamily H member 2): biochemical pActivity 6.35
- SLC6A2 (solute carrier family 6 member 2): biochemical pActivity 4.75
- SLC6A3 (solute carrier family 6 member 3): biochemical pActivity 4.8
- OPRK1 (opioid receptor kappa 1): biochemical pActivity 4.92
- GHSR (growth hormone secretagogue receptor): biochemical pActivity 4.57
- ABCB1 (ATP binding cassette subfamily B member 1): inhibitor
- ADORA3 (adenosine A3 receptor): biochemical pActivity 4.77
- SCN5A (sodium voltage-gated channel alpha subunit 5): inhibitor; cellular pActivity 4.8
- HTT (huntingtin): biochemical pActivity 4.5
- DRD2 (dopamine receptor D2): biochemical pActivity 5.16
- CNR1 (cannabinoid receptor 1): cellular pActivity 4.64
- HTR2B (5-hydroxytryptamine receptor 2B): cellular pActivity 5.23
